Organism: Escherichia coli K-12
Source: Gene Ontology annotations
Aspect: biological process
Evidence codes: IEP expression pattern; IMP mutant phenotype

Genes annotated directly (3):
- tas (putative NADP(H)-dependent aldo-keto reductase Tas): acts upstream of or within, IMP PMID:9560382
- leuB (3-isopropylmalate dehydrogenase): acts upstream of or within, IMP PMID:10220423; IMP PMID:15133107
- relE (mRNA interferase toxin RelE): acts upstream of or within, IEP PMID:11717402

GO term: cellular response to amino acid starvation
Any process that results in a change in state or activity of a cell (in terms of movement, secretion, enzyme production, gene expression, etc.) as a result of deprivation of amino acids.
Identifier: GO:0034198
Parent terms: is a cellular response to starvation; is a response to amino acid starvation
